Cell type: Epithelial cell, Undefined, Lung Carcinoma
Species: Homo sapiens
Database: CellMarker 2.0
Cell Ontology: CL:0000066
Papers: Glutathione S-transferase A1 mediates nicotine-induced lung cancer cell metastasis by promoting epithelial-mesenchymal transition. Experimental and therapeutic medicine 2017 (PMID 28810650) | Echinococcus granulosus cyst fluid enhances epithelial-mesenchymal transition. Parasite immunology 2018 (PMID 29719047)
Tissue: Undefined
Condition: Lung Carcinoma

Marker genes (1):
- E-cadherin: experiment (PMID 28810650, 29719047)
